# GOBP_MYOTUBE_DIFFERENTIATION

Organism: Mus musculus
Source: MSigDB 2026.2.Mm, GO biological process

myotube differentiation

Members (192):
Il36g, Rplp2, Uba52, Plec, Smyd1, Rpl30, Pitx2, Pld3, Cntnap2, Ankrd2, Igfn1, Thra, Rpl19, Tbx1, Gdf15, Fktn, Rplp1, Bin3, Daxx, Bhlha15, Rpl36, Gpx1, Rpl29, Rpl11, Tmem182,
Rpl4, Rpl10a, Shh, Bcl2, Nfatc2, Rpl39, Spg11, Sort1, Klhl40, Rpl41, Rpl23, Rpl14, Dner, Wnt10b, Actn3, Rpl38, Rpl23a, P2rx2, Cav2, Xk, Cntnap1, Syna, Rplp0, Acta1, Rpl32,
Dock2, Rpl18a, Large1, Capn2, Rpl13a, Ntn3, Rpl10, Rbm24, Ski, Ehd2, Ptgfrn, B4galnt2, Pmp22, Rpl13, Sik1, Rpl26, Rpl34, Flt3l, Adgrb1, Rpl37, Rpl37a, Cd9, Adgrb3, Stim1, Rpl36a,
Wnt1, Adamts15, Mamstr, Rpl24, Dcaf8, Rpl5, Barx2, Plpp7, Rpl9, Gsk3b, Fkrp, Itgb1, Rpl6, Mymk, Klf5, Homer1, Dmd, Rpl18, Mir351, Myf5, Tanc1, Cacna1s, Met, Ccn3, Igf1,
Six4, Adamts5, Hacd1, Tnfsf14, Smo, Cxcl12, Rpl27a, Neo1, Nln, Myorg, Il4ra, Col6a1, Rpl35, Ehd1, Tmem119, Nkx2-5, Ins2, Rbm38, Scgb3a1, Cdon, Cav3, Notch1, Rpl15, Xbp1, Rpl3l,
Ccl8, Dmpk, Synb, Ripor2, Myod1, Rpl31, Piezo1, Rpl17, Hdac4, Rpl27, Hdac5, Ppp3cb, Ppif, Cflar, Fer1l5, Il4, Selenon, Rpl7, Ppp3ca, Dock5, Myh9, Rpl8, Cyp26b1, Rpl35a, Mmp14,
Mtor, Ryr1, Avpr1a, Cd53, Csf1r, Dock1, Smyd3, Plekho1, Mymx, Cxcl10, Cd81, Myf6, Maml1, Csrp3, Neu2, Rpl21, Hdac9, Casp1, Nfatc3, Arrdc2, Rpl12, Ark2n, Kel, Mapk14, Myog,
Dyrk1b, Rpl28, Cxcl9, Atp11a, Bhlhe41, Trim72, Rcan1, Bdnf, Stac3, Trim63, Shox2, Nphs1, Fbxo22, Myocd, Bcl9, Lmod3, Rpl7a

Exact source: GO:0014902
